Set: lymphocytic choriomeningitis
Species: Homo sapiens
Database: Harmonizome dataset DISEASES Text-mining Gene-Disease Association Evidence Scores
Description: A viral infectious disease that results_in infection located_in brain, or located_in meninges, or located_in brain and meninges, has_material_basis_in Lymphocytic choriomeningitis virus, which is transmitted_by common house mouse, Mus musculus. The infection has_symptom fever, has_symptom lack of appetite, has_symptom headache, has_symptom muscle aches, has_symptom malaise, has_symptom nausea, and has_symptom vomiting. (Human Disease Ontology, DOID_12155)
Set type: disease
Association: gene-disease associations from automated text-mining of biomedical literature
Measurement: association by text-mining

Genes (39):
- GP2 (glycoprotein 2)
- GLRX3 (glutaredoxin 3)
- FMO3 (flavin containing dimethylaniline monoxygenase 3)
- EGOT (eosinophil granule ontogeny transcript)
- CD4 (CD4 molecule)
- CPB1 (carboxypeptidase B1)
- USP18 (ubiquitin specific peptidase 18)
- DMRTA1 (DMRT like family A1)
- DYNLL1 (dynein light chain LC8-type 1)
- B2M (beta-2-microglobulin)
- CCL1 (C-C motif chemokine ligand 1)
- CDK11A (cyclin dependent kinase 11A)
- ISG15 (ISG15 ubiquitin like modifier)
- DAG1 (dystroglycan 1)
- TMBIM4 (transmembrane BAX inhibitor motif containing 4)
- SLC3A1 (solute carrier family 3 member 1)
- TFR2 (transferrin receptor 2)
- RICTOR (RPTOR independent companion of MTOR complex 2)
- PRF1 (perforin 1)
- CXCL10 (C-X-C motif chemokine ligand 10)
- UMOD (uromodulin)
- CFP (complement factor properdin)
- TGFBI (transforming growth factor beta induced)
- ITGAE (integrin subunit alpha E)
- HLA-B (major histocompatibility complex, class I, B)
- IFNA1 (interferon alpha 1)
- CD1D (CD1d molecule)
- CXCL9 (C-X-C motif chemokine ligand 9)
- THY1 (Thy-1 cell surface antigen)
- IL2 (interleukin 2)
- HBD (hemoglobin subunit delta)
- TNF (tumor necrosis factor)
- IFNG (interferon gamma)
- PALLD (palladin, cytoskeletal associated protein)
- RNASEH2A (ribonuclease H2 subunit A)
- HBB (hemoglobin subunit beta)
- SPDEF (SAM pointed domain containing ETS transcription factor)
- CXCR3 (C-X-C motif chemokine receptor 3)
- CHAT (choline O-acetyltransferase)
